Organism: Homo sapiens
Source: Enrichr library Rare Diseases AutoRIF ARCHS4 Predictions
Set type: genes associated with a disease
Resource: https://amp.pharm.mssm.edu/geneshot/

Genes (200):
SLAMF8, STK40, GAK, ABCD1, OSCAR, RAPGEF1, CTSD, ARL8A, PLD3, TPP1, FTL, TREM2, GRINA, ARHGAP31, CD14, NINJ1, ELF4, CD163, VASP, GNS, ITGAX, FLII, TLN1, STAB1, CLCN7,
PRKCD, SDF4, TCIRG1, MAFG, TICAM1, CREG1, SIGLEC9, NPL, TMEM127, PIK3R5, LGMN, CYFIP1, ATP6V1B2, ZC3H12A, C5AR1, TLR2, ADA2, RNH1, FPR3, SLC37A2, NPC1, DPP7, EHD1, IRF5, TRIM25,
PI4K2A, RAB35, UNC93B1, TGOLN2, CCRL2, WDR1, CTSA, CTSB, CHMP4B, NCF2, FCGRT, CMKLR1, TRPM2, RAB5C, ZNF710, KIAA0930, PFKFB3, PNPLA6, TNFSF13, NFKB2, PPARD, APH1A, GRN, CEBPB, DNM2,
AMPD3, LGALS9, PACSIN2, HEXB, METRNL, C1QC, TNS3, GM2A, FUCA1, ENG, ASAH1, FTH1, NPC2, PKD2L1, RNASE1, RP11-295K3.1, FCER1G, PILRA, TPCN1, CCR1, SQSTM1, IFI30, C3AR1, CTSS, MGAT1,
PLXND1, RAB7B, SIRPA, PSAP, CTSZ, SRC, TBXAS1, UAP1L1, ARAP1, SPHK1, MOB3C, OGFRL1, SIGLEC1, PTPRE, LILRB4, MAN2B1, TNFRSF1B, ACP5, CD68, MYO9B, HMOX1, FERMT3, CAPG, TFE3, CTSL,
CYP27A1, OGFR, MAPKAPK2, SLC36A1, VAC14, HCK, FOSL2, FURIN, SBNO2, CTSH, LHFPL2, GBA1, PLEKHO2, PLAUR, GAA, ARHGEF2, USF2, MMP9, SPI1, ADGRE2, LILRB2, AP5Z1, TBC1D2, RAB20, CCR5,
AP5B1, ANXA11, IFNGR2, CD4, CHST11, FAM20C, CSF1R, EHBP1L1, PLA2G7, CXCL16, NCKAP1L, C1QA, VSIG4, LAMP1, TGFB1, MMP19, ITGAM, SQOR, STXBP2, ZDHHC5, ARHGEF11, AMDHD2, STX11, GPR84, BCL3,
GPX1, ICAM1, CYBB, RNF19B, ABR, AP1B1, TOM1, NUCB1, WDR81, EMILIN2, SLC8B1, ACP2, ABHD12, TNIP1, LRP10, SLC15A3, TYMP, SLC43A2, ZYX, TMBIM1, GNAI2, LAPTM5, CD84, NAGLU, PLEKHM2

Gene set: Ceroid lipofuscinosis neuronal 9
